Compound: NOREPINEPHRINE
Species: Homo sapiens
Database: DGIdb

Targets (24):
- ADRA1A (adrenoceptor alpha 1A): agonist; GuideToPharmacology, PharmGKB, TEND, TdgClinicalTrial
- ADRA1B (adrenoceptor alpha 1B): agonist; GuideToPharmacology, PharmGKB, TEND, TdgClinicalTrial
- ADRA1D (adrenoceptor alpha 1D): agonist; GuideToPharmacology, PharmGKB, TEND, TdgClinicalTrial
- ADRA2A (adrenoceptor alpha 2A): agonist; DTC, GuideToPharmacology, PharmGKB, TEND, TdgClinicalTrial
- ADRA2B (adrenoceptor alpha 2B): agonist; GuideToPharmacology, PharmGKB, TEND, TdgClinicalTrial
- ADRA2C (adrenoceptor alpha 2C): agonist; GuideToPharmacology, PharmGKB, TEND, TdgClinicalTrial
- ADRB1 (adrenoceptor beta 1): agonist; DTC, GuideToPharmacology, PharmGKB, TTD
- ADRB2 (adrenoceptor beta 2): agonist; DTC, GuideToPharmacology
- ADRB3 (adrenoceptor beta 3): agonist; GuideToPharmacology
- APEX1 (apurinic/apyrimidinic endodeoxyribonuclease 1): DTC
- BLM (BLM RecQ like helicase): DTC
- COMT (catechol-O-methyltransferase): PharmGKB
- DRD1 (dopamine receptor D1): DTC
- EHMT2 (euchromatic histone lysine methyltransferase 2): DTC
- FEN1 (flap structure-specific endonuclease 1): DTC
- KDM4A (lysine demethylase 4A): DTC
- MAPT (microtubule associated protein tau): DTC
- MBNL1 (muscleblind like splicing regulator 1): DTC
- POLH (DNA polymerase eta): DTC
- POLI (DNA polymerase iota): DTC
- POLK (DNA polymerase kappa): DTC
- RECQL (RecQ like helicase): DTC
- TDP1 (tyrosyl-DNA phosphodiesterase 1): DTC
- VDR (vitamin D receptor): DTC
